Organism: Homo sapiens
Source: DisGeNET, all sources
Class: Disease or Syndrome

Score below 0.1, mostly text-mined (55):
- IL1B (interleukin 1 beta)
- TNF (tumor necrosis factor)
- COX8A (cytochrome c oxidase subunit 8A)
- CRK (CRK proto-oncogene, adaptor protein)
- MAPK14 (mitogen-activated protein kinase 14)
- FCGR2A (Fc gamma receptor IIa)
- FOLH1 (folate hydrolase 1)
- GOLGA4 (golgin A4)
- CXCL1 (C-X-C motif chemokine ligand 1)
- CXCL2 (C-X-C motif chemokine ligand 2)
- HLA-DRB1 (major histocompatibility complex, class II, DR beta 1)
- HSPD1 (heat shock protein family D (Hsp60) member 1)
- IL4 (interleukin 4)
- IL6 (interleukin 6)
- IL10 (interleukin 10)
- IL18 (interleukin 18)
- ITGAL (integrin subunit alpha L)
- ITGB2 (integrin subunit beta 2)
- LEP (leptin)
- NR3C2 (nuclear receptor subfamily 3 group C member 2)
- MT-CO1 (mitochondrially encoded cytochrome c oxidase I)
- MT-CO2 (mitochondrially encoded cytochrome c oxidase II)
- NOS2 (nitric oxide synthase 2)
- NOS3 (nitric oxide synthase 3)
- NPPB (natriuretic peptide B)
- PKD1 (polycystin 1, transient receptor potential channel interacting)
- PLA2G1B (phospholipase A2 group IB)
- PLG (plasminogen)
- PRKD1 (protein kinase D1)
- MAPK1 (mitogen-activated protein kinase 1)
- MAPK8 (mitogen-activated protein kinase 8)
- PTGS1 (prostaglandin-endoperoxide synthase 1)
- PTGS2 (prostaglandin-endoperoxide synthase 2)
- CXCL6 (C-X-C motif chemokine ligand 6)
- VIM (vimentin)
- YWHAZ (tyrosine 3-monooxygenase/tryptophan 5-monooxygenase activation protein zeta)
- AIMP2 (aminoacyl tRNA synthetase complex interacting multifunctional protein 2)
- SELENBP1 (selenium binding protein 1)
- GRAP2 (GRB2 related adaptor protein 2)
- AHSA1 (activator of HSP90 ATPase activity 1)
- TUBGCP2 (tubulin gamma complex component 2)
- CABIN1 (calcineurin binding protein 1)
- CADM1 (cell adhesion molecule 1)
- FTSJ1 (FtsJ RNA 2'-O-methyltransferase 1)
- RNF19A (ring finger protein 19A, RBR E3 ubiquitin protein ligase)
- POLDIP2 (DNA polymerase delta interacting protein 2)
- SIGLEC9 (sialic acid binding Ig like lectin 9)
- ISYNA1 (inositol-3-phosphate synthase 1)
- FTSJ3 (FtsJ RNA 2'-O-methyltransferase 3)
- RBM45 (RNA binding motif protein 45)
- PLB1 (phospholipase B1)
- MIR155 (microRNA 155)
- SIGLEC14 (sialic acid binding Ig like lectin 14)
- OCLN (occludin)
- MTCO2P12 (MT-CO2 pseudogene 12)

Disease: Group B Streptococcal Infection
UMLS: C2020625
